# black

Organism: Homo sapiens
Source: Harmonizome dataset GeneRIF Biological Term Annotations
Set type: biological term
Association: gene-biological term associations from literature-supported statements describing functions of genes
Measurement: association by literature curation

A term used in the United States to categorize a population group comprised of persons having origins in any of the black racial groups of Africa. Includes population subgroups (e.g., Kenyan, Nigerian, Haitian). The concept refers also to individuals who classify themselves as described. (Experimental Factor Ontology, EFO_0003150)

Genes (113):
- HLA-DQB1 (major histocompatibility complex, class II, DQ beta 1)
- NOS1AP (nitric oxide synthase 1 adaptor protein)
- CRP (C-reactive protein)
- LOXL1 (lysyl oxidase like 1)
- LIPC (lipase C, hepatic type)
- TRBV3-1 (T cell receptor beta variable 3-1)
- CYP2C19 (cytochrome P450 family 2 subfamily C member 19)
- RBP4 (retinol binding protein 4)
- SULT2A1 (sulfotransferase family 2A member 1)
- CYP2C9 (cytochrome P450 family 2 subfamily C member 9)
- KCNS1 (potassium voltage-gated channel modifier subfamily S member 1)
- INS (insulin)
- MTHFR (methylenetetrahydrofolate reductase)
- MBL2 (mannose binding lectin 2)
- FGB (fibrinogen beta chain)
- ADD1 (adducin 1)
- HAMP (hepcidin antimicrobial peptide)
- NAT2 (N-acetyltransferase 2)
- F8 (coagulation factor VIII)
- CCL4L2 (C-C motif chemokine ligand 4 like 2)
- CBR3 (carbonyl reductase 3)
- TXNRD1 (thioredoxin reductase 1)
- HGF (hepatocyte growth factor)
- CYP17A1 (cytochrome P450 family 17 subfamily A member 1)
- FCN2 (ficolin 2)
- TP53 (tumor protein p53)
- PRKN (parkin RBR E3 ubiquitin protein ligase)
- IGFBP3 (insulin like growth factor binding protein 3)
- ADH1B (alcohol dehydrogenase 1B (class I), beta polypeptide)
- CCR5 (C-C motif chemokine receptor 5)
- ADRA2C (adrenoceptor alpha 2C)
- ACE (angiotensin I converting enzyme)
- PRSS8 (serine protease 8)
- NR3C1 (nuclear receptor subfamily 3 group C member 1)
- AGT (angiotensinogen)
- GJA1 (gap junction protein alpha 1)
- PPP3R1 (protein phosphatase 3 regulatory subunit B, alpha)
- HLA-B (major histocompatibility complex, class I, B)
- IL6 (interleukin 6)
- PPARA (peroxisome proliferator activated receptor alpha)
- LDLR (low density lipoprotein receptor)
- TGFB1 (transforming growth factor beta 1)
- LEPR (leptin receptor)
- HBA1 (hemoglobin subunit alpha 1)
- MSH2 (mutS homolog 2)
- GRK2 (G protein-coupled receptor kinase 2)
- CP (ceruloplasmin)
- EGFR (epidermal growth factor receptor)
- MMP2 (matrix metallopeptidase 2)
- BRCA1 (BRCA1 DNA repair associated)
- RARB (retinoic acid receptor beta)
- NPHS2 (NPHS2 stomatin family member, podocin)
- HMGCR (3-hydroxy-3-methylglutaryl-CoA reductase)
- VDR (vitamin D receptor)
- CYP1A2 (cytochrome P450 family 1 subfamily A member 2)
- ATXN7 (ataxin 7)
- APOE (apolipoprotein E)
- HLA-C (major histocompatibility complex, class I, C)
- MDM2 (MDM2 proto-oncogene)
- NOS3 (nitric oxide synthase 3)
- MMP7 (matrix metallopeptidase 7)
- MYOC (myocilin)
- HLA-DRB1 (major histocompatibility complex, class II, DR beta 1)
- AR (androgen receptor)
- FGFR2 (fibroblast growth factor receptor 2)
- PTPN22 (protein tyrosine phosphatase non-receptor type 22)
- SLC6A4 (solute carrier family 6 member 4)
- CYP3A5 (cytochrome P450 family 3 subfamily A member 5)
- COMT (catechol-O-methyltransferase)
- BRCA2 (BRCA2 DNA repair associated)
- PLAUR (plasminogen activator, urokinase receptor)
- SLCO1B1 (solute carrier organic anion transporter family member 1B1)
- LCT (lactase)
- HFE (homeostatic iron regulator)
- GCH1 (GTP cyclohydrolase 1)
- CCL4L1 (C-C motif chemokine ligand 4 like 1)
- EDNRB (endothelin receptor type B)
- BDKRB2 (bradykinin receptor B2)
- CYP2D6 (cytochrome P450 family 2 subfamily D member 6 (gene/pseudogene))
- APOL1 (apolipoprotein L1)
- CRH (corticotropin releasing hormone)
- TGFBR2 (transforming growth factor beta receptor 2)
- CFTR (CF transmembrane conductance regulator)
- IGF1 (insulin like growth factor 1)
- GRK5 (G protein-coupled receptor kinase 5)
- TRBV18 (T cell receptor beta variable 18)
- NPPB (natriuretic peptide B)
- AGXT (alanine--glyoxylate aminotransferase)
- EDN1 (endothelin 1)
- CD40LG (CD40 ligand)
- CD28 (CD28 molecule)
- MMP13 (matrix metallopeptidase 13)
- CYP11B2 (cytochrome P450 family 11 subfamily B member 2)
- FLT1 (fms related receptor tyrosine kinase 1)
- MMP9 (matrix metallopeptidase 9)
- MC1R (melanocortin 1 receptor)
- HLA-A (major histocompatibility complex, class I, A)
- IGHE (immunoglobulin heavy constant epsilon)
- ARMS2 (age-related maculopathy susceptibility 2)
- LRP8 (LDL receptor related protein 8)
- CTLA4 (cytotoxic T-lymphocyte associated protein 4)
- LEP (leptin)
- PYY (peptide YY)
- GATA1 (GATA binding protein 1)
- TGFBR1 (transforming growth factor beta receptor 1)
- CFH (complement factor H)
- PGR (progesterone receptor)
- CYP4A11 (cytochrome P450 family 4 subfamily A member 11)
- GRK4 (G protein-coupled receptor kinase 4)
- EPOR (erythropoietin receptor)
- DRD2 (dopamine receptor D2)
- TNF (tumor necrosis factor)
- ADIPOQ (adiponectin, C1Q and collagen domain containing)
